Organism: Homo sapiens
Source: ChEA3 tissue library, other lower GI
Content: genes co-expressed with the factor in samples of this tissue

Co-expressed genes (300):
MYO9B, HLA-E, PSAP, GOLGA3, NLRC5, TNS2, SBNO2, STAT3, HLA-B, TBC1D10C, CTSB, ST3GAL1, NFE2L1, MGAT1, CORO1A, TLN1, HLA-C, STAT5A, ARHGEF1, DENND3, PLXND1, NPLOC4, UBC, SEC16A, TMC8,
HYOU1, QSOX1, KIAA0513, KDM2A, C3, A2M, GTPBP1, ESYT1, FMNL1, ARHGAP9, PLEKHO2, CALR, HLA-A, WDR1, PHC2, NRROS, CTDSP2, RAC2, FLII, PLEC, MLXIP, STAT5B, ADCY3, LRP10, STAT2,
PARVG, ZAP70, ARAP1, PCSK7, TNFAIP2, CDC42BPB, TBC1D2B, PKD1, IGFBP7, RASAL3, COTL1, COL4A2, DENND4B, IGFBP4, CLSTN3, SNX33, ECE1, CTTN, TPCN1, HELZ2, IL10RA, ACTG1, SLC25A28, MTHFR, KLC1,
HDAC7, TAP1, PBXIP1, MAN2B1, PIK3CD, FASN, TGM2, ARHGEF2, GBF1, TXLNA, EIF4G1, PLCB2, COPG1, H6PD, MAU2, INPP5D, VCP, SEC61A1, MYO1G, IRF9, COLGALT1, P4HB, PKM, ST6GALNAC6, PPM1F,
ISY1-RAB43, STAT6, GLUL, CLSTN1, STAB1, MTCH1, SH2B2, IL17RA, MTMR3, MARS1, DCTN1, KMT2D, GRAMD1A, PRF1, ZNF646, ZNFX1, TYMP, PIEZO1, TPD52L2, NDST2, CYTH4, ADCY7, MYH9, CALCOCO1, PFN1,
C1R, CNOT12, HCLS1, CD247, ZDHHC7, DNAJC5, SHC1, RETREG2, SPTAN1, MCM3AP, SUN2, GMIP, TMEM214, SIPA1, C1S, C1RL, NUCB1, PISD, AKT1, SNED1, SBF1, WDFY4, MAVS, MAP4, DDB1,
MBTPS1, CAMTA2, IL16, GCN1, HDLBP, ARPC2, EIF3B, ADD1, ADGRE5, PRRC2B, HTT, ATP8B2, TMEM127, HK1, SUPT6H, MSN, COL18A1, MYO1C, CCR7, MRTFA, ADAMTSL4, MAPKAPK2, LRP1, AP2M1, ALDOA,
MAPK8IP3, ARHGAP4, PKD1P6, SIN3B, STK40, GOLGA2P3Y, AP2B1, HSPG2, MEF2D, SQSTM1, VWF, PLXNB2, SND1, WBP1L, TBC1D9B, LDLR, TSPAN14, KIF21B, KDM5C, RASA3, PPP1R18, CDK9, NIBAN2, GNAI2, CABIN1,
HERC2, CDC25B, IP6K1, MAN2C1, EPHB4, KLHL21, TRAF1, SSH1, ARHGAP30, ADAMTS1, CCAR2, APOBR, FOSL2, SELPLG, FNBP1, SGSM2, ENO1, NKG7, TRBC2, GGA2, PCNX3, IKBKB, RASSF5, TNS1, PREX1,
RAB35, USP19, PRRC2A, ATXN7L3, MTA2, RAPGEF1, FLT4, SEMA4C, BRD2, ERGIC1, PTTG1IP, IL2RB, C4A, ABL1, MARCKSL1P1, CRISPLD2, FERMT3, ATN1, USP22, TXNDC5, ARHGDIB, WASF2, LMBR1L, FGD3, ZSWIM8,
EP400, NISCH, LZTR1, CSNK1E, NOTCH1, TNPO2, MADD, ITGAL, SEC24C, TRPC4AP, BCL6, CLCN7, GTF3C1, ATG2A, NUMA1, GANAB, RIPOR3, EDC4, ZC3H7B, POLR2A, CNTNAP1, KSR1, MAP7D1, GGA3, CSF1,
NXF1, ARHGEF17, CD59, BSDC1, POLG, COL6A2, CARS1, SLC12A4, FBLN1, SF1, SHISA5, ITGB2, NBEAL2, SMAP2, GZMB, PHF12, STOM, RPN2, ARHGAP25, IRF1, FBH1, SDF4, PGLYRP1, SMG5, TYK2

Transcription factor: AKNA (AT-hook transcription factor)
